Organism: Homo sapiens
Source: Probes & Drugs

Targets (8):
- ADRA1A (adrenoceptor alpha 1A): biochemical pActivity 8.05
- ADRA1B (adrenoceptor alpha 1B): biochemical pActivity 8.05
- ADRA1D (adrenoceptor alpha 1D): biochemical pActivity 8.05
- DRD2 (dopamine receptor D2): biochemical pActivity 8.3
- HTR1A (5-hydroxytryptamine receptor 1A): biochemical pActivity 9.0
- HTR2A (5-hydroxytryptamine receptor 2A): biochemical pActivity 6.16
- HTR2B (5-hydroxytryptamine receptor 2B): biochemical pActivity 6.16
- HTR2C (5-hydroxytryptamine receptor 2C): biochemical pActivity 6.16

Compound: ICX5608992
